# regulation of systemic arterial blood pressure by endothelin (GO:0003100)

Organism: Mus musculus
Source: miEAA, GO Annotations indirect mature

microRNAs (8):
- mmu-miR-105
- mmu-miR-124-3p
- mmu-miR-129-5p
- mmu-miR-133a-3p
- mmu-miR-155-5p
- mmu-miR-298-5p
- mmu-miR-31-5p
- mmu-miR-450b-5p
